lipoamidase activity
Sus scrofa, Gene Ontology annotations

Catalysis of the reaction: H2O + N(6)-[(R)-lipoyl]-L-lysyl-[lipoyl-carrier protein] = (R)-lipoate + L-lysyl-[lipoyl-carrier protein].

Identifier: GO:0061690
Synonyms: lipoyl-X-hydrolase
Parent terms: is a hydrolase activity, acting on carbon-nitrogen (but not peptide) bonds, in linear amides
Aspect: molecular function
Evidence codes: IEA electronic annotation

Genes annotated directly (1):
- SIRT4 (sirtuin 4): enables, IEA
